# fatty acid in-chain hydroxylase activity

Organism: Arabidopsis thaliana
Source: Gene Ontology annotations
Aspect: molecular function
Evidence codes: IBA biological aspect of ancestor; IDA direct assay; IEA electronic annotation

Catalysis of the reaction: fatty acid + O2 + 2 NADPH + H+ = fatty acid with in-chain hydroxy group + 2 NADP+ + H2O.

Genes annotated directly (2):
- CYP703A2 (cytochrome P450, family 703, subfamily A, polypeptide 2): enables, IBA; IEA
- CYP77A6 (cytochrome P450, family 77, subfamily A, polypeptide 6): enables, IDA PMID:19959665

Identifier: GO:0052722
Parent terms: is a monooxygenase activity
